# Hereditary liability to pressure palsies

Organism: Homo sapiens
Source: Enrichr library DisGeNET
Set type: genes associated with a disease
Resource: https://www.disgenet.org

Genes (14):
- ARHGEF10 (Rho guanine nucleotide exchange factor 10)
- COX10 (cytochrome c oxidase assembly factor heme A:farnesyltransferase COX10)
- EGR2 (early growth response 2)
- GJB1 (gap junction protein beta 1)
- GLB1 (galactosidase beta 1)
- KIF1B (kinesin family member 1B)
- LITAF (lipopolysaccharide induced TNF factor)
- MAD2L1BP (MAD2L1 binding protein)
- MBP (myelin basic protein)
- MFN2 (mitofusin 2)
- MPZ (myelin protein zero)
- PMP22 (peripheral myelin protein 22)
- PXMP2 (peroxisomal membrane protein 2)
- RNMT (RNA guanine-7 methyltransferase)
